Transcription factor: SOX14 (SRY-box transcription factor 14)
Species: Homo sapiens
Database: ChEA3 tissue library, upper GI
Content: genes co-expressed with the factor in samples of this tissue

Co-expressed genes (300):
OR11H1, RP11-474C8.3, OR10R3P, RP11-25P11.2, KRT18P46, VN2R1P, ZFAND6P1, OR7D1P, CTC-461H2.3, OR2A2, RP13-266I11.1, RPL34P3, FYTTD1P1, RP11-336N8.1, RP11-60C6.3, RP11-100N3.2, ZNRF4, HNRNPCP10, IMMP1LP3, LL0XNC01-16G2.1, RP6-166C19.22, RPS17P15, SOD1P1, TUBB4BP2, RP11-1072C15.7,
RP11-143N13.3, ZNF877P, EEF1B2P5, RP11-589M4.2, RP11-340I6.5, RP11-536C10.21, SPMAP1, RPS26P49, RP11-609L23.2, U82671.8, RPSAP33, NUDT19P4, GNAI2P2, SLC16A14P1, HAO1, IL4, PRSS46P, HMGB3P19, RP11-216M21.4, RP11-497J7.1, THUMPD1P1, AC025750.7, OR11H5P, CTD-2313N18.8, OR52N4,
RP11-77P16.1, RP11-142L4.2, COX5BP2, CST2, KRT18P8, NEUROG2, RPL13AP, SUMO2P18, DGAT2L6, MGAT2P1, PRAMEF6, RP11-616K6.1, KRT18P16, CTD-2224J9.8, RP11-386B13.1, CSN1S1, RP1-127B20.4, UBE2V2P1, USP17L6P, EI24P4, RP11-64C12.7, KRT8P43, AC010240.3, AC016772.4, EIF3LP3,
IGBP1P5, NPM1P42, EIF4E2P2, KB-1090H4.2, LIN28AP2, RP11-492O8.1, RNF6P1, RPL36P20, ZNHIT1P1, RP11-66N5.2, RP11-115D7.3, AC006326.3, AC008746.9, AL590763.5, OR52K2, RP11-552J9.12, CALM1P2, YBX1P9, IGBP1P4, NF1P6, RP11-586E1.1, PGAM1P13, RP11-561N12.2, RPS26P56, GPR32P1,
TMPOP1, RP11-21G20.4, FCER2, SLC45A2, RP11-115A15.4, SLAMF1, FRG2JP, RP11-93H10.1, RPL23AP26, DUX4L12, CDRT15P5, RP6-22P16.1, RP11-681L4.2, RP11-507K13.6, MED15P6, RP11-466G12.2, SPDYE14, MARK2P15, RPS2P41, HEATR9, RPS10P27, RP11-210H10__A.1, SSX9P, VN1R96P, RP13-577H12.3,
RP1-140K8.3, NPM1P12, RP11-363H12.1, HSPA8P17, RPL35AP23, RP11-350E12.6, RP11-75A9.1, UQCRHP3, RPSAP67, XXBAC-BPGBPG34I8.2, RP11-435O11.5, XKR3, AC004129.7, CHCT1, OR10K2, CTBP2P5, MTND4LP26, TMEM14DP, RP13-313G19.2, GVINP2, MRPS18BP2, RP11-44N17.1, CTD-2102P23.1, SNRPGP20, RP4-668E10.3,
RPL9P33, ZNF541, EIF4BP1, TERF1P3, RP11-18M17.1, RFPL4B, YBX2P1, NLRP9P1, RP11-677O4.4, USP17L18, NEFMP1, RP11-174C7.1, HMGB1P32, RP11-813P10.2, IGLV3-12, PNLIP, RP13-977E11.1, NAMPTP2, RPL39P26, RPL23AP31, RP11-347C12.9, RP11-764I5.1, NKX2-5, GOLGA6L6, RP11-486M3.2,
KRT8P2, HAS1, DYTN, RP11-521P1.1, HNRNPKP5, PRAMEF26, MTND6P25, CTD-2146O16.1, RP11-361M10.4, NDUFS5P5, RP6-186E3.1, RP3-358H7.1, OR4C50P, GMFB, RP11-66B24.3, RP11-415I12.1, EIF3KP3, TRIM60P15, AC005588.2, POU5F1P3, RP11-74D7.1, CTD-2287O16.3, NPS, PRSS1, OR4G2P,
CTD-2210A23.1, TET1P1, ARL2BPP6, AC004899.3, HMGN1P7, RP11-127H13.1, RP11-397P13.7, OR9G3P, RPF2P2, OR7E161P, CCDC34P1, AF238380.8, RP11-163O19.10, TLR12P, TATDN2P1, DRD5P2, LPCAT2BP, BOLA2P1, RP1-261D10.1, AC073465.1, RP11-137L10.5, OR1F12P, RPL7P52, RP11-204M4.1, IPPKP1,
Z84721.4, RP11-472F14.4, HLA-DPA2, AC005351.1, AC010655.1, DPPA3P2, RNASE13, SLC34A1, GOLGA6B, DUX4L33, KIR2DS4, KB-288A10.19, AC092580.2, RPL31P33, MGAT2P2, RP13-362E11.3, RP11-168P6.2, RP11-119F7.6, OR5AZ1P, ARL2BPP1, OR4F7P, HSPA8P3, MRPL15P1, RP11-571E6.4, AC012497.2,
RP11-536P16.4, SRRM1P3, MBD3L1, RPS24P14, RPS29P12, PDLIM1P3, RP11-166J5.1, RP3-455H14.1, RP11-588F10.1, RP11-802H3.1, RP11-57B24.2, RP11-526D8.7, HTATSF1P1, SENP7, OR4F5, EPYC, RP11-665E10.1, AC004383.3, CFHR5, TRBVB, MTND2P30, DUX4L16, FTLP1, RP6-43L17.1, GOLGA2P8,
HTR3E, CCNB1IP1P3, DEFB118, SLC25A51P2, RP11-737G21.1, ACTBP7, EIF1AXP2, KIF18BP1, RP11-270B14.1, IL13RA2, RP11-579D7.8, ZNF971P, FABP5P6, PGBD4P5, NOG, NKX3-1, RP5-908D6.1, FAM204CP, RP11-123C5.5, HSPE1P16, ELL2P3, CRYBA2, MTND2P24, AC009963.4, RP11-1057N3.2
